Organism: Drosophila melanogaster
Source: Alliance of Genome Resources disease annotations
Evidence codes: IEA electronic annotation

Associated genes (2):
- park (parkin): implicated, CEC (park<25>) PMID:37190052; CEA (P{UAS-park.RNAi.U}unspecified) PMID:21504582; CEA (P{TRiP.JF01200}unspecified) PMID:31555733; 97 more | implicated via orthology, IEA based on PRKN (Hsa), Prkn (Mmu)
- Mul1 (Mitochondrial E3 ubiquitin protein ligase 1): implicated, CEC (park<25>|Mul1<A6>) PMID:28322724

Disease: Parkinson's disease 2
An early-onset Parkinson's disease that has material basis in mutation in the PRKN gene, which encodes parkin RBR E3 ubiquitin protein ligase, on chromosome 6q25.2-q27.
Identifier: DOID:0060368
Synonyms: autosomal recessive juvenile Parkinson's disease 2; autosomal recessive juvenile Parkinson disease 2; autosomal recessive Parkinson disease, early onset; early onset Parkinsonism with diurnal fluctuation; PARK2; PARK2-related disorders
Parent terms: is a autosomal recessive disease; is a early-onset Parkinson's disease; is a mitochondrial Parkinson's disease
